Organism: Mus musculus (genes given as human orthologs)
Source: Harmonizome dataset MPO Gene-Phenotype Associations
Set type: phenotype
Association: gene-phenotype associations from phenotyping studies of knockout mice
Measurement: association by various assays depending on phenotype

Genes (13):
MMP9, KLK6, NKX2-2, SOX10, TERT, ZNF24, PTPRC, PLP1, NOS2, PRKAB1, GALC, NRG1, MMP12

Gene list: decreased oligodendrocyte number
reduced number of cells of the central nervous system that form the insulating myelin sheath of axons in the CNS (Mammalian Phenotype Ontology, MP_0009808)
Link: http://www.informatics.jax.org/searches/Phat.cgi?id=MP:0009808
